Set: LOMOFUNGIN
Species: Homo sapiens
Database: Harmonizome dataset DGIdb Drug Targets 2026
Link: https://dgidb.org/results?searchType=drug&searchTerms=LOMOFUNGIN
Set type: drug
Association: protein-drug associations by data aggregation and curation
Measurement: association by data aggregation

Genes (14):
DUSP3, MBNL1, PIN1, GLS, BLM, THRB, POLH, PLK1, FEN1, POLK, KDM4E, BAZ2B, KDM4A, EHMT2
